SUPT5H
Homo sapiens, miEAA, NPInter mature

microRNAs (5):
hsa-miR-16-1-3p, hsa-miR-149-3p, hsa-miR-1229-3p, hsa-miR-93-3p, hsa-miR-324-3p
